# Calcification Of Mitral Valve

Organism: Homo sapiens
Source: Harmonizome dataset DisGeNET Gene-Disease Associations
Set type: disease
Association: gene-disease associations curated from genetic association studies
Measurement: genetic association by data aggregation from genome-wide association and other genetic association studies

Genes (8):
GBA1, GC, HGD, IFIH1, IL37, LMNA, LPA, VDR

Link: https://www.disgenet.org/browser/0/1/0/C0919718
